Bardet-Biedl syndrome 21
Homo sapiens, Rat Genome Database disease ontology annotations

A Bardet-Biedl syndrome that is characterized by obesity, postaxial polydactyly, retinal degeneration, and mild cognitive impairment and that has material basis in homozygous mutation in the C8ORF37 gene on chromosome 8q22.

Identifier: DOID:0081010
Synonyms: BBS21
Parent terms: is a Bardet-Biedl syndrome
Evidence codes: IAGP association of genotype and phenotype

Genes annotated directly (1):
- CFAP418 (cilia and flagella associated protein 418): IAGP from ClinVar; IAGP from OMIM; IAGP from ClinVar PMID:25741868
